mmu-miR-5098
Mus musculus, Enrichr library miRTarBase 2017

Set type: experimentally supported targets of a microRNA
Resource: http://mirtarbase.mbc.nctu.edu.tw/

Genes (54):
Acad9, Acvr2a, Adtrp, Agtrap, Akirin2, Avpr1a, B3galnt1, Ccdc88a, Cd28, Cep97, Crem, Dcaf1, Crp, Dpy19l3, Efna5, Fbxl17, Gabpb1, Glod4, Hecw1, Cpd, Htr1f, Il15ra, Impg2, Isg15, Itgb4,
Lrrc4c, Ebf3, Nkain3, Oxsm, Pabir2, Pcdh20, Phf14, Pitpnb, Prok2, Prpf18, Ptpn3, Rapgef6, Rufy2, Scube1, Serpinb10, Slc25a46, Slc28a3, Snx27, Syne1, Taf3, Tfam, Thap1, Tia1, Tspan13, Tyw1,
Wdr5, Ybey, Zfp608, ZNF717
